Relations of Homo sapiens SIX5 in MSigDB transcription factor motif sets, through Pathway Commons

SIX5 has its expression controlled by E2F1; FOXI1; GTF2A1; GTF2A2; LEF1; MAX; MAZ; MEIS1; MYC; NF1; NHLH1; NRF1; PAX4; REL; RELA; REPIN1; SP1; TEAD1; TFAP4.